# DELEQUAMINE

Organism: Homo sapiens
Source: Probes & Drugs

Targets (6):
- ADRA2B (adrenoceptor alpha 2B): biochemical pActivity 9.7
- ADRA2A (adrenoceptor alpha 2A): biochemical pActivity 9.7
- ADRA2C (adrenoceptor alpha 2C): biochemical pActivity 9.7
- ADRA1A (adrenoceptor alpha 1A): biochemical pActivity 4.99
- ADRA1B (adrenoceptor alpha 1B): biochemical pActivity 4.99
- ADRA1D (adrenoceptor alpha 1D): biochemical pActivity 4.99
